Pancreatic_juice
Homo sapiens, Enrichr library Jensen TISSUES

Set type: genes or proteins expressed in a tissue or cell type
Resource: http://tissues.jensenlab.org/

Genes (33):
CELA3A GRP INS REG1A CELA3B CEL PPY CTSB AMY2A CEACAM5 REG3A GAST SST PRSS58 CELA1 PRSS3 KRAS PNLIPRP1 CTRB1 GCG REG1B GP2 CCKAR PRSS1 CPB1
SCT CLPS TMPRSS15 PYY DBI SPINK1 HRAS PNLIP
